Gene list: GOBP_POSITIVE_REGULATION_OF_BLOOD_PRESSURE
Species: Homo sapiens
Database: MSigDB 2026.2.Hs, GO biological process
Description: positive regulation of blood pressure
Exact source: GO:0045777

Members (30):
ACE, ID2, MIR17, CARTPT, ADRA2B, TPM1, OR51E2, QRFP, NR2F2, AVP, RARRES2, CYP11B2, SPX, NMU, ADRB1, ADRA1A, ENG, ADORA1, TACR1, TAC3, HSD11B2, PTPN1, AVPR1A, AVPR2, CYBA,
GLP1R, NPFF, TBXA2R, TACR3, OXT
